# MP_INCREASED_CIRCULATING_PHOSPHOLIPID_LEVEL

Organism: Mus musculus
Source: MSigDB 2026.2.Mm, Mammalian Phenotype Ontology

greater concentration in the blood of the fat derivatives in which one fatty acid has been replaced by a phosphate group

Members (10):
- Dhtkd1 (dehydrogenase E1 and transketolase domain containing 1)
- Acot12 (acyl-CoA thioesterase 12)
- Scarb1 (scavenger receptor class B, member 1)
- Nr1h4 (nuclear receptor subfamily 1, group H, member 4)
- Atp10a (ATPase, class V, type 10A)
- Osbpl8 (oxysterol binding protein-like 8)
- Ces1g (carboxylesterase 1G)
- Lpl (lipoprotein lipase)
- Lipg (lipase G, endothelial type)
- Apoe (apolipoprotein E)

Exact source: MP:0003980
